Organism: Bos taurus
Source: Gene Ontology annotations
Aspect: molecular function
Evidence codes: IEA electronic annotation; ISS sequence or structural similarity

Genes annotated directly (1):
- XDH: enables, ISS; IEA

GO term: xanthine oxidase activity
Catalysis of the reaction: xanthine + H2O + O2 = urate + H2O2.
Identifier: GO:0004855
Parent terms: is a oxidoreductase activity, acting on CH or CH2 groups, oxygen as acceptor
